# 3-oxoacyl-[acyl-carrier-protein] synthase activity

Organism: Xenopus laevis
Source: Gene Ontology annotations
Aspect: molecular function
Evidence codes: IEA electronic annotation

Catalysis of the reaction: acyl-[acyl-carrier protein] + malonyl-[acyl-carrier protein] = 3-oxoacyl-[acyl-carrier protein] + CO2 + [acyl-carrier protein].

Genes annotated directly (2):
- fasn.L (fatty acid synthase L homeolog): enables, IEA
- oxsm.S (3-oxoacyl-ACP synthase, mitochondrial S homeolog): enables, IEA

Identifier: GO:0004315
Synonyms: 3-oxoacyl-[acyl-carrier protein] synthase activity; 3-oxoacyl-ACP synthase activity; ketoacyl-ACP synthase activity
Parent terms: is a acyltransferase activity, transferring groups other than amino-acyl groups
